Organism: Caenorhabditis elegans
Source: WormEnrichr library Anatomic Associations WormBase 2018
Set type: genes associated with an anatomical structure

Genes (31):
magi-1 grld-1 pdfr-1 rig-1 rig-5 kel-8 add-1 unc-17 cank-26 glr-1 rab-6.1 cho-1 unc-103 lgc-35 nmr-1 deg-1 cam-1 ast-1 pdf-2 grk-2 unc-7 cfi-1 inx-6 ace-2 tol-1
unc-3 glr-2 gur-3 unc-42 unc-8 unc-9

Gene list: AVD(WBbt:0006818)
